Gene list: Gamma-Delta T 3 CL0000798
Species: Homo sapiens
Database: Enrichr library Azimuth Cell Types 2021
Set type: marker genes of a cell type
Resource: https://azimuth.hubmapconsortium.org/

Genes (10):
ARID5B, CRTAM, IKZF2, LEF1, NUCB2, RTKN2, SOX4, TRDC, TRGC2, ZNF331
